ventral rhombencephalic commissure
Danio rerio, Alliance of Genome Resources curated wild-type expression

Brainstem commissure that intersects the medial longitudinal fasciculus.

Identifier: ZFA:0000607
Parent terms: is a brainstem and spinal white matter
Aspect: zebrafish anatomy

Genes expressed here (2):
- mt2 (metallothionein 2): (Adult, RNA in situ) PMID:26571427
- mir34a (microRNA 34a): (Adult, RNA in situ) PMID:17711588
